Organism: Homo sapiens
Source: DSigDB
Evidence: kinase inhibitor profiling, Roche panel

Targets (2):
- PRKX (protein kinase cAMP-dependent X-linked catalytic subunit): Ki 2.51189 nM
- ROCK2 (Rho associated coiled-coil containing protein kinase 2): Ki 6.30957 nM

Compound: Kinome_1152
